Organism: Rattus norvegicus
Source: Rat Genome Database disease ontology annotations
Evidence codes: ISO sequence orthology

Genes annotated directly (1):
- Fgfr3 (fibroblast growth factor receptor 3): ISO from CTD; ISO from OMIM; ISO from ClinVar PMID:10

Disease: Thanatophoric Dysplasia, Type II
Identifier: DOID:9004806
Synonyms: cloverleaf skull with thanatophoric dwarfism; TD2; Thanatophoric Dysplasia, Type 2; Thanatophoric dysplasia with Kleeblattschaedel; thanatophoric dysplasia with straight femurs and cloverleaf skull
Parent terms: is a thanatophoric dysplasia
